# Enalaprilat

Organism: Homo sapiens
Source: Harmonizome dataset CTD Gene-Chemical Interactions
Set type: chemical
Association: gene-chemical associations by manual literature curation
Measurement: association by literature curation

Genes (11):
ACE, ADRB1, ADRB2, AGT, AGTR1, BDKRB1, EDN1, FN1, INS, SLCO1B1, TGFB1

Link: http://ctdbase.org/detail.go?type=chem&acc=D015773
